Organism: Caenorhabditis elegans
Source: Gene Ontology annotations
Aspect: biological process
Evidence codes: IGI genetic interaction; IMP mutant phenotype

Genes annotated directly (2):
- vhp-1 (Tyrosine-protein phosphatase vhp-1;protein-tyrosine-phosphatase): involved in, IGI with kgb-1 (happens during WBls:0000041) PMID:22554143; IMP (happens during WBls:0000041) PMID:22554143
- kgb-1 (GLH-binding kinase 1): involved in, IGI with vhp-1 (happens during WBls:0000041) PMID:22554143

GO term: negative regulation of defense response to bacterium
Any process that stops, prevents or reduces the frequency, rate or extent of defense response to bacterium.
Identifier: GO:1900425
Synonyms: down regulation of defence response to bacteria; down regulation of defence response to bacterium; down regulation of defense response to bacteria; down regulation of defense response to bacterium; down-regulation of defence response to bacteria; down-regulation of defence response to bacterium
Parent terms: is a negative regulation of response to biotic stimulus; is a negative regulation of defense response; is a negative regulation of response to external stimulus; is a regulation of defense response to bacterium
Regulates: negatively regulates defense response to bacterium
